Organism: Homo sapiens
Source: LncTarD

Positively regulated targets (1):
- XIST (X inactive specific transcript): Glioblastoma, cell stemness(+); PMID 33090636

Regulator (lncRNA or gene): SRC-1
